Gene list: Tachycardia
Species: Homo sapiens
Database: Harmonizome dataset DisGeNET Gene-Phenotype Associations
Description: A rapid heartrate that exceeds the range of the normal resting heartrate for age. (Human Phenotype Ontology, HP_0001649)
Link: https://www.disgenet.org/browser/0/1/0/C0039231
Set type: phenotype
Association: gene-phenotype associations curated from genetic association studies
Measurement: genetic association by data aggregation from genome-wide association and other genetic association studies

Genes (72):
ABCC8 ACE ADRB2 AGTR1 AHR ALG1 BCHE CACNA1S CAVIN1 CD36 CNBP CPOX CSF2RA CSF2RB DRD2 DSP DST ECE1 ELP1 FBP1 FMO3 GAL GCG GDNF GNAS
GNRH1 GSK3B H3-3A HFE HMBS HNF1A HNF4A HTR4 IL6 INS KCNA5 KCNJ11 KCNJ18 KCNJ2 KCNJ5 KCNQ1 KIF1B KNG1 KYNU LEP LHB MAX MYBPC3 NOS3 OAS1
PGM1 PPOX RET RYR1 RYR2 SCN5A SCN9A SCT SDHB SDHC SDHD SRY TAX1BP3 TMEM127 TNF TRH TSHR UCP2 UNC80 VAV3 VHL VIP
